Organism: Homo sapiens
Source: Harmonizome dataset HMDB Metabolites of Enzymes
Set type: metabolite
Association: protein-metabolite associations by manual literature curation
Measurement: association by literature curation

Genes (77):
- ABCB4 (ATP binding cassette subfamily B member 4)
- APOA5 (apolipoprotein A5)
- ARFGAP1 (ARF GTPase activating protein 1)
- ATP10A (ATPase phospholipid transporting 10A (putative))
- ATP10B (ATPase phospholipid transporting 10B (putative))
- ATP10D (ATPase phospholipid transporting 10D (putative))
- ATP11A (ATPase phospholipid transporting 11A)
- ATP11B (ATPase phospholipid transporting 11B (putative))
- ATP11C (ATPase phospholipid transporting 11C (ATP11C blood group))
- ATP8A1 (ATPase phospholipid transporting 8A1)
- ATP8A2 (ATPase phospholipid transporting 8A2)
- ATP8B1 (ATPase phospholipid transporting 8B1)
- ATP8B2 (ATPase phospholipid transporting 8B2)
- ATP8B3 (ATPase phospholipid transporting 8B3)
- ATP8B4 (ATPase phospholipid transporting 8B4 (putative))
- ATP9A (ATPase phospholipid transporting 9A)
- BDH1 (3-hydroxybutyrate dehydrogenase 1)
- CEPT1 (choline/ethanolamine phosphotransferase 1)
- CHKA (choline kinase alpha)
- CHPT1 (choline phosphotransferase 1)
- CLC (Charcot-Leyden crystal galectin)
- LCAT (lecithin-cholesterol acyltransferase)
- LPCAT1 (lysophosphatidylcholine acyltransferase 1)
- LPCAT2 (lysophosphatidylcholine acyltransferase 2)
- LPCAT3 (lysophosphatidylcholine acyltransferase 3)
- LRAT (lecithin retinol acyltransferase)
- LYPLA1 (lysophospholipase 1)
- LYPLA2 (lysophospholipase 2)
- MOGAT2 (monoacylglycerol O-acyltransferase 2)
- PCTP (phosphatidylcholine transfer protein)
- PCYT1A (phosphate cytidylyltransferase 1A, choline)
- PCYT1B (phosphate cytidylyltransferase 1B, choline)
- PEBP1 (phosphatidylethanolamine binding protein 1)
- PEBP4 (phosphatidylethanolamine binding protein 4)
- PEMT (phosphatidylethanolamine N-methyltransferase)
- PITPNA (phosphatidylinositol transfer protein alpha)
- PITPNB (phosphatidylinositol transfer protein beta)
- PITPNM1 (phosphatidylinositol transfer protein membrane associated 1)
- PITPNM2 (phosphatidylinositol transfer protein membrane associated 2)
- PITPNM3 (PITPNM family member 3)
- PLA2G10 (phospholipase A2 group X)
- PLA2G12A (phospholipase A2 group XIIA)
- PLA2G12B (phospholipase A2 group XIIB)
- PLA2G15 (phospholipase A2 group XV)
- PLA2G1B (phospholipase A2 group IB)
- PLA2G2A (phospholipase A2 group IIA)
- PLA2G2C (phospholipase A2 group IIC)
- PLA2G2D (phospholipase A2 group IID)
- PLA2G2E (phospholipase A2 group IIE)
- PLA2G2F (phospholipase A2 group IIF)
- PLA2G3 (phospholipase A2 group III)
- PLA2G4A (phospholipase A2 group IVA)
- PLA2G4B (phospholipase A2 group IVB)
- PLA2G4C (phospholipase A2 group IVC)
- PLA2G4D (phospholipase A2 group IVD)
- PLA2G4E (phospholipase A2 group IVE)
- PLA2G4F (phospholipase A2 group IVF)
- PLA2G5 (phospholipase A2 group V)
- PLA2G6 (phospholipase A2 group VI)
- PLB1 (phospholipase B1)
- PLCD3 (phospholipase C delta 3)
- PLD1 (phospholipase D1)
- PLD2 (phospholipase D2)
- PLD3 (phospholipase D family member 3)
- PLD4 (phospholipase D family member 4)
- PLD6 (phospholipase D family member 6)
- PLSCR1 (phospholipid scramblase 1)
- PLSCR2 (phospholipid scramblase 2)
- PLSCR3 (phospholipid scramblase 3)
- PLSCR4 (phospholipid scramblase 4)
- PLSCR5 (phospholipid scramblase family member 5)
- PLTP (phospholipid transfer protein)
- PNPLA6 (patatin like domain 6, lysophospholipase)
- PTDSS1 (phosphatidylserine synthase 1)
- SCGB1A1 (secretoglobin family 1A member 1)
- SGMS1 (sphingomyelin synthase 1)
- SGMS2 (sphingomyelin synthase 2)

Gene set: PC(14:0/22:2(13Z,16Z))
Link: http://www.hmdb.ca/metabolites/HMDB07888
